Organism: Homo sapiens
Source: Enrichr library Jensen DISEASES
Set type: genes associated with a disease
Resource: http://diseases.jensenlab.org/

Genes (9):
- ALB (albumin)
- NR2C2 (nuclear receptor subfamily 2 group C member 2)
- SERPINA7 (serpin family A member 7)
- SLCO3A1 (solute carrier organic anion transporter family member 3A1)
- THRA (thyroid hormone receptor alpha)
- THRB (thyroid hormone receptor beta)
- TRT-AGT7
- TTR (transthyretin)
- TXNRD2 (thioredoxin reductase 2)

Gene set: Hyperthyroxinemia
